Regulator: OTX1 (orthodenticle homeobox 1)
Species: Homo sapiens
Database: RegNetwork

Targets (6):
CHIC2, BEST1, RBPMS, KRTAP4-12, MDFI, TLE4
